Curated Gene Ontology annotations of one organism
Evidence codes: ISS sequence or structural similarity

mitochondrial inner membrane (cellular component, GO:0005743)
- MT-CYB (Cytochrome b): located in, ISS

Organism: Eulemur flavifrons
